Organism: Mus musculus
Source: miEAA, miRTarBase mature

microRNAs (4):
mmu-miR-3572-3p, mmu-miR-434-3p, mmu-miR-129-5p, mmu-miR-1194

microRNA set: Hs6st2
